cocaine catabolic process
Macaca mulatta, Gene Ontology annotations

The chemical reactions and pathways resulting in the breakdown of cocaine, an alkaloid obtained from the dried leaves of the shrub Erythroxylon coca. It is a cerebral stimulant and narcotic.

Identifier: GO:0050784
Synonyms: cocaine breakdown; cocaine catabolism; cocaine degradation
Parent terms: is a alkaloid catabolic process
Aspect: biological process
Evidence codes: IEA electronic annotation

Genes annotated directly (1):
- CES2 (carboxylesterase 2): involved in, IEA
